# ERBB3 (erb-b2 receptor tyrosine kinase 3)

Organism: Homo sapiens
Source: KEA3, Cheng.PPI library
Content: binding partners compiled by Cheng and colleagues

Interacting proteins (64):
- NCK1 (NCK adaptor protein 1)
- ABL1 (ABL proto-oncogene 1, non-receptor tyrosine kinase)
- JAK2 (Janus kinase 2)
- VAV2 (vav guanine nucleotide exchange factor 2)
- PTK2 (protein tyrosine kinase 2)
- ZAP70 (zeta chain of T cell receptor associated protein kinase 70)
- FER (FER tyrosine kinase)
- RIN1 (Ras and Rab interactor 1)
- CD82 (CD82 molecule)
- FGFR1 (fibroblast growth factor receptor 1)
- NCK2 (NCK adaptor protein 2)
- ERBB4 (erb-b2 receptor tyrosine kinase 4)
- EGFR (epidermal growth factor receptor)
- SYK (spleen associated tyrosine kinase)
- HDAC6 (histone deacetylase 6)
- RGS4 (regulator of G protein signaling 4)
- VAV1 (vav guanine nucleotide exchange factor 1)
- VAV3 (vav guanine nucleotide exchange factor 3)
- DAPP1 (dual adaptor of phosphotyrosine and 3-phosphoinositides 1)
- SHC1 (SHC adaptor protein 1)
- GRB7 (growth factor receptor bound protein 7)
- MUC1 (mucin 1, cell surface associated)
- ODF2L (outer dense fiber of sperm tails 2 like)
- PTK6 (protein tyrosine kinase 6)
- IL6ST (interleukin 6 cytokine family signal transducer)
- ERBB2 (erb-b2 receptor tyrosine kinase 2)
- PIK3R1 (phosphoinositide-3-kinase regulatory subunit 1)
- SH2B3 (SH2B adaptor protein 3)
- FLNA (filamin A)
- TNS3 (tensin 3)
- RNF41 (ring finger protein 41)
- EGF (epidermal growth factor)
- RASA4 (RAS p21 protein activator 4)
- CHN2 (chimerin 2)
- PA2G4 (proliferation-associated 2G4)
- PIK3R2 (phosphoinositide-3-kinase regulatory subunit 2)
- PTGES3 (prostaglandin E synthase 3)
- PIK3CA (phosphatidylinositol-4,5-bisphosphate 3-kinase catalytic subunit alpha)
- ITK (IL2 inducible T cell kinase)
- HCK (HCK proto-oncogene, Src family tyrosine kinase)
- GRB2 (growth factor receptor bound protein 2)
- SHC3 (SHC adaptor protein 3)
- BCAR3 (BCAR3 adaptor protein, NSP family member)
- FLYWCH1 (FLYWCH-type zinc finger 1)
- SOS1 (SOS Ras/Rac guanine nucleotide exchange factor 1)
- PLCG1 (phospholipase C gamma 1)
- NRG2 (neuregulin 2)
- CSK (C-terminal Src kinase)
- DAB1 (DAB adaptor protein 1)
- SRC (SRC proto-oncogene, non-receptor tyrosine kinase)
- TXK (TXK tyrosine kinase)
- CDK5 (cyclin dependent kinase 5)
- ABL2 (ABL proto-oncogene 2, non-receptor tyrosine kinase)
- NRG1 (neuregulin 1)
- TNS2 (tensin 2)
- RASA1 (RAS p21 protein activator 1)
- TNS4 (tensin 4)
- SH2D1A (SH2 domain containing 1A)
- CRKL (CRK like proto-oncogene, adaptor protein)
- JAK3 (Janus kinase 3)
- PIK3R3 (phosphoinositide-3-kinase regulatory subunit 3)
- PTK2B (protein tyrosine kinase 2 beta)
- AGTR2 (angiotensin II receptor type 2)
- CRK (CRK proto-oncogene, adaptor protein)
